Gene list: metal ion homeostasis (GO:0055065)
Species: Caenorhabditis elegans
Database: WormEnrichr library GO Biological Process AutoRIF Predicted zscore
Set type: genes predicted for the term from their co-expression with genes already linked to it

Genes (200):
ifo-1, bgal-2, sma-10, Y47G6A.5, T21C9.6, dsc-4, lev-10, F35C11.4, rege-1, enpp-1, F41C3.2, klf-1, C05D12.3, lfe-2, C18B2.5, F32B5.6, vha-6, bas-1, T02C5.1, math-26, T16G12.1, dec-7, fard-1, R07E3.1, rbf-1,
strt-10, fshr-1, kcc-1, dpf-1, tep-1, dapk-1, smp-2, kcnl-3, nrfl-1, H10D12.2, inx-16, ctsa-3.1, pgp-3, hum-8, catp-7, F44A2.3, ceh-18, tre-4, hir-1, gem-1, plc-1, F56F10.1, gcy-28, pgp-12, kcc-2,
F13D2.1, dct-6, tyr-6, pcp-1, F09B12.3, pgp-11, drh-2, pfas-1, mans-2, ampd-1, gbb-2, ctsa-2, haf-4, cpna-1, ptr-8, ace-2, pde-6, tdo-2, gba-1, K02F3.2, pcp-3, itx-1, exp-2, frpr-5, srlf-32,
kola-5, mca-3, ges-1, unc-13, tax-6, mop-25.1, mct-4, glt-1, unk-1, hpo-34, unc-14, jun-1, ipgm-1, hrg-11.3, F47G3.1, nkb-3, acy-4, mth-1, cah-3, ptr-21, pde-4, lim-9, spin-1, pod-2, C26D10.6,
haf-9, dlk-1, Y16B4A.2, trak-1, cest-32, lin-18, exc-15, rskn-2, egl-8, dhcr-24, mec-1, F07A11.4, nhr-45, C44H9.5, unc-104, R09H10.5, zmp-4, ilcr-1, pah-1, ZK1290.13, pes-7, fbl-1, Y70G10A.3, F21D12.3, mrp-1,
mct-3, ipla-7, kola-2, Y43C5A.2, ptr-14, nep-17, dgk-5, C23H3.2, ifb-2, ptr-13, haf-7, pmp-4, zipt-2.1, itr-1, abt-4, F35B12.10, tre-3, ZK121.2, math-3, gon-1, irg-7, plc-2, nep-22, glt-4, T19D12.6,
gei-1, pgp-9, slo-2, cest-26, C34F6.10, math-4, nep-2, C26B9.5, nhx-8, nhr-27, scav-1, fig-1, pcp-2, camt-1, cpz-2, bcat-1, W05F2.7, klp-4, pxn-1, F55H12.3, ptr-24, ncs-2, npr-28, kin-1, xdh-1,
gcp-2.1, C04E12.4, T28F3.8, F28C1.3, acl-7, B0303.11, Y102A11A.3, F46G10.2, catp-5, adt-2, Y54F10AM.8, sptl-2, abts-3, AC3.5, mbl-1, H43E16.1, pept-3, eat-6, ncr-1, kin-29, Y32F6A.4, bar-1, saeg-1, mgl-2, hmit-1.3
